Hoxb7 (homeobox B7)
Mus musculus, DoRothEA, low-confidence levels D and E

Confidence scale: A (highest, curated) to E (lowest, predicted from motifs or co-expression)

Confidence D, negative mode of regulation (3):
Dapk1, Thbs2, Cdkn1b

Confidence D, positive mode of regulation (92):
Pdgfa, Vezf1, Tank, Cntnap2, Wnt5a, Arid1b, Rho, Mid1, Ctbs, Eef2k, Copz2, Baalc, Mipol1, Greb1, Nudt6, Mmp2, Sars2, Zpld1, Rp1, Atp6v1d, Slc22a23, Ppp2r5c, Ing3, Kcnip3, Gli3,
Frmpd3, Sil1, Krt15, Pbx1, Tpk1, Ppp5c, Mylpf, Ccnd1, Asph, Pah, Ppfibp2, Eif2a, Tpd52l1, Zfy2, Map1lc3b, Gng4, Shank2, Itgb1bp1, Rhof, Megf11, Col12a1, Prpf31, Arhgap26, Pld1, Phf14,
Ttc1, Ikzf3, Mms19, Rbm5, Rere, Uvrag, Ccdc85c, Foxj2, Fgf2, Maml3, Pmepa1, Nav2, Zfy1, Bnc1, Adora2b, Apmap, Shisal1, Cacng1, Myo1b, Auts2, Ext1, Zfp395, Abhd11, Dcaf11, Arhgef38,
Ubxn10, Otx1, Nup93, Sh2d3c, Mal2, Mbnl1, Prkag2, Map2, Kmt2e, Eps15l1, Vmp1, Mcat, Egfr, Susd3, Oc90, Vegfa, Etv1
